# GOBP_REGULATION_OF_TISSUE_REMODELING

Organism: Homo sapiens
Source: MSigDB 2026.2.Hs, GO biological process

regulation of tissue remodeling

Members (81):
PPARG RUFY4 MIR34C THBS4 INPP5D HAND2 IL18 TMEM64 S1PR1 PRKCA SIGLEC15 TNFRSF11A HRG KISS1 TMBIM1 IL15 SRC ROCK2 ADAM8 CSK BGLAP UBASH3B RUNX1 PDK4 TGFB1
CALCA DEF8 TNFSF11 PLEKHM1 MIR16-1 MIR199A1 MIR17 SUCO MIR15B MIR143 MIR214 LEPR DUSP18 IL6 TNFAIP3 MIR20A MDK IL21 FLT4 CSF1R SFRP1 ITGB3 IL2 SLC4A2 BCR
P2RX7 ROCK1 DLK1 GPNMB KISS1R MIR195 DCSTAMP GATA4 CEACAM1 CARTPT LEP MIR29B1 TMEM119 ARAP1 SPP1 ITGB1 MIR34B GPR137B MIR34A NF1 CST3 CD38 MIR27B MC4R IL23A
SYT7 GPR137 SYK DDR2 IL12B GREM1

Exact source: GO:0034103
